Organism: Homo sapiens
Source: Enrichr library DepMap WG CRISPR Screens Sanger CellLines 2019
Set type: genes whose CRISPR knockout reduces the fitness of a cancer cell line
Resource: https://depmap.org/

Genes (320):
SNAP23, WDR74, UBA3, MRPS11, ENSA, HPF1, COX7C, ABHD17A, MLST8, UBA6, FOXC1, ZCRB1, KIDINS220, FANCD2, PELO, IFNA21, TOMM20, STK3, COX20, ATF4, RPAIN, TDP2, SMIM3, GTF2IRD2B, BTAF1,
APC, VRK1, AP3S1, RILP, KRTAP12-4, NDUFB7, MRPL41, INTS12, MRPS25, FANCI, DNAJB6, XRCC3, CIAO2A, CASTOR3P, TRPM7, POC1A, GSK3B, TM9SF2, DIS3, USP8, MYL12A, PAF1, IRS4, LIAS, PRKAR1A,
NDUFAF1, SFR1, NAA30, CTDNEP1, MRPL10, MRPL35, ACTB, MRPS18A, TMEM242, SCGB1C1, HSP90B1, SLC16A1, COG1, EIF4G2, MRPL45, KRTAP9-2, OCM2, MRPS34, YY1, H2BC12, IRF2, WFDC13, HNRNPA2B1, MIB1, NSMCE3,
CCNB1, H2BC21, LDB1, LCE5A, DAP, DNAJA1, DYNLT3, SVBP, UQCRB, TAF7L, GCSAML, PHF20, DEFB103B, NSMCE4A, HAPLN2, FAAP24, NDUFAF4, PRP4K, SUCLA2, CENATAC, ETFRF1, MCPH1, NDUFB8, NEK2, CEND1,
SOD2, COQ4, UPK3BL1, ATP5PF, ATP5PO, FKBP3, CIT, IPPK, ZNF69, MRPS33, KANSL1, SOCS3, GPX4, MARS2, H4C1, HGS, HNRNPM, UQCRQ, BAK1, MRPL43, ATP5F1B, XPR1, ZNF559, SMS, DDX11,
BDP1, UROS, SUPT4H1, CNEP1R1, FECH, STX5, ZNF705D, DHX35, DDX19A, TACC3, SLC25A38, RBM48, SKP2, KAT2A, FCHO2, MRPS35, MCL1, REV3L, NDUFA5, RALBP1, POU5F1, CENPT, SKAP2, IMMT, NXF1,
YWHAE, DNM1L, BARD1, BAMBI, RBM27, MRPL53, NAMPT, BTBD7, SYT15, FDXR, NELFA, RFK, PRDX3, VN1R1, RTEL1, H2BC5, ADH5, HNRNPA1L2, TFDP1, GYPE, STARD7, EAF1, TSEN2, TM2D3, JPT1,
HIKESHI, RBM28, CD46, MRPL46, SRSF6, KRTAP5-8, OIP5, ZNF141, IGLON5, SUMO2, EDF1, CSNK2A1, UQCRC1, MICOS10, COG3, ATP5PD, CDADC1, SDHB, FNBP4, GML, KRTAP4-12, PPP1R15B, PTMA, WAPL, CYCS,
PNISR, RASA4B, CTAG1B, XRN1, NPL, ISCA1, SSX3, TAF5, MCTS1, COA5, MRPL11, CHTOP, DCP2, GLRX5, TYMS, NDUFS1, IDI1, YEATS4, CFHR3, MRGBP, SLC30A9, DPPA3, OGA, MIS18BP1, USP36,
HIGD2A, CDK12, TLK2, EIF4G1, NDUFS2, MRPS5, FAR2, ACO2, DNAJC2, UROD, SPRR1B, MRPS22, HYDIN, KDM5C, DSTN, VOPP1, MRPL48, CHTF8, MRPS16, HMGN5, ARID4B, ST3GAL1, NDUFB10, MRPL27, EAPP,
KIFBP, MTRF1L, TRIM37, DNAJC19, TAF2, RIMBP3B, KCTD9, CEP55, H3C1, NDUFA6, WDR46, MRPL57, RPL26L1, GLRX, POLR2M, SLC25A5, SAR1A, EDC4, ADAR, NDUFA8, RAB6A, STRADB, NOC4L, TCEAL7, THRSP,
BORA, NARS2, ATP5PB, RAB6C, NOL11, PDSS1, YIPF5, NXF2, UBE2Q1, DDX3X, RTN4IP1, SSX1, USP9X, LIMS4, SMAD7, IL9R, PIGC, CCDC51, GOT2, LGALS9, PPIL1, KRAS, BRCA1, GTF3C3, NDUFC2,
CBX3, RPS19BP1, MRPL50, PTMS, RAB28, ZNF730, NUP58, NDUFA11, TRAIP, NDUFB4, YWHAZ, GTF2IRD2, COG8, E2F3, EBPL, PDE12, MRPS18C, CNOT1, KLHL5, BRPF1

Set: HCC1187
